# NONHSAG043313

Organism: Homo sapiens
Source: miEAA, NPInter precursor

microRNAs (3):
hsa-mir-150, hsa-mir-181c, hsa-mir-181d
